Organism: Macaca mulatta
Source: Gene Ontology annotations
Aspect: biological process
Evidence codes: IEA electronic annotation

Genes annotated directly (1):
- SLC17A8 (solute carrier family 17 member 8): involved in, IEA

GO term: regulation of acetylcholine uptake
Any process that modulates the frequency, rate or extent of the directed movement of the neurotransmitter acetylcholine into a cell.
Identifier: GO:0051631
Synonyms: regulation of acetylcholine import
Parent terms: is a regulation of amine transport
Regulates: regulates acetylcholine uptake
